mitoxantrone TTD 00009332
Homo sapiens, Enrichr library DSigDB

Set type: genes related to a drug: targets, kinase assay hits, perturbation signatures and literature links
Resource: http://tanlab.ucdenver.edu/DSigDB/DSigDBv1.0/

Genes (56):
- EPAS1 (endothelial PAS domain protein 1)
- MMP2 (matrix metallopeptidase 2)
- UHRF1 (ubiquitin like with PHD and ring finger domains 1)
- MLLT3 (MLLT3 super elongation complex subunit)
- TOP2B (DNA topoisomerase II beta)
- SMAD3 (SMAD family member 3)
- SENP8 (SUMO peptidase family member, NEDD8 specific)
- PSIP1 (PC4 and SRSF1 interacting protein 1)
- TNFRSF10B (TNF receptor superfamily member 10b)
- TP53 (tumor protein p53)
- RAD52 (RAD52 DNA repair protein)
- COPS5 (COP9 signalosome subunit 5)
- KDM4A (lysine demethylase 4A)
- PSMD14 (proteasome 26S subunit, non-ATPase 14)
- RACGAP1 (Rac GTPase activating protein 1)
- NFKB1 (nuclear factor kappa B subunit 1)
- POLH (DNA polymerase eta)
- HTT (huntingtin)
- THPO (thrombopoietin)
- BLM (BLM RecQ like helicase)
- TDP1 (tyrosyl-DNA phosphodiesterase 1)
- MBNL1 (muscleblind like splicing regulator 1)
- TACC3 (transforming acidic coiled-coil containing protein 3)
- SIX1 (SIX homeobox 1)
- CYP3A4 (cytochrome P450 family 3 subfamily A member 4)
- MITF (melanocyte inducing transcription factor)
- POLK (DNA polymerase kappa)
- MAPK1 (mitogen-activated protein kinase 1)
- SUMO1 (small ubiquitin like modifier 1)
- ATAD5 (ATPase family AAA domain containing 5)
- ARNT (aryl hydrocarbon receptor nuclear translocator)
- WRN (WRN RecQ like helicase)
- MPHOSPH8 (M-phase phosphoprotein 8)
- RGS4 (regulator of G protein signaling 4)
- YES1 (YES proto-oncogene 1, Src family tyrosine kinase)
- TOP2A (DNA topoisomerase II alpha)
- IL1B (interleukin 1 beta)
- ERAP1 (endoplasmic reticulum aminopeptidase 1)
- PLA2G3 (phospholipase A2 group III)
- APEX1 (apurinic/apyrimidinic endodeoxyribonuclease 1)
- EHMT2 (euchromatic histone lysine methyltransferase 2)
- RBBP8 (RB binding protein 8, endonuclease)
- MAPT (microtubule associated protein tau)
- GLS (glutaminase)
- RECQL (RecQ like helicase)
- PIM1 (Pim-1 proto-oncogene, serine/threonine kinase)
- NSD2 (nuclear receptor binding SET domain protein 2)
- NCOA1 (nuclear receptor coactivator 1)
- ATXN2 (ataxin 2)
- MBD2 (methyl-CpG binding domain protein 2)
- POLI (DNA polymerase iota)
- FEN1 (flap structure-specific endonuclease 1)
- STK33 (serine/threonine kinase 33)
- CYP1A2 (cytochrome P450 family 1 subfamily A member 2)
- CBX1 (chromobox 1)
- ARSA (arylsulfatase A)
